Organism: Danio rerio
Source: Alliance of Genome Resources disease annotations
Evidence codes: IEA electronic annotation

Associated genes (31):
- kmt2a (lysine methyltransferase 2A): implicated via orthology, IEA based on KMT2A (Hsa)
- pon1 (paraoxonase 1): implicated via orthology, IEA based on PON1 (Hsa)
- tmem260 (transmembrane protein 260): implicated via orthology, IEA based on TMEM260 (Hsa)
- prf1.6 (perforin 1.6): implicated via orthology, IEA based on PRF1 (Hsa)
- s1pr2 (sphingosine-1-phosphate receptor 2): implicated via orthology, IEA based on S1pr2 (Mmu)
- malt1 (MALT paracaspase 1): implicated via orthology, IEA based on MALT1 (Hsa)
- prf1.7 (perforin 1.7): implicated via orthology, IEA based on PRF1 (Hsa)
- cd28 (CD28 molecule): implicated via orthology, IEA based on CTLA4 (Hsa)
- igf2r (insulin like growth factor 2 receptor): marker via orthology, IEA based on IGF2R (Hsa)
- ephx5 (epoxide hydrolase 5): implicated via orthology, IEA based on EPHX1 (Hsa)
- casp10 (caspase 10, apoptosis-related cysteine peptidase): implicated via orthology, IEA based on CASP10 (Hsa)
- gpx1a (glutathione peroxidase 1a): implicated via orthology, IEA based on GPX1 (Hsa)
- mtrr (5-methyltetrahydrofolate-homocysteine methyltransferase reductase): implicated via orthology, IEA based on MTRR (Hsa)
- ccnd1 (cyclin D1): implicated via orthology, IEA based on CCND1 (Hsa)
- mtss1 (MTSS I-BAR domain containing 1): implicated via orthology, IEA based on Mtss1 (Mmu)
- cd40 (CD40 molecule, TNF receptor superfamily member 5): implicated via orthology, IEA based on CD40 (Hsa)
- prf1.3 (perforin 1.3): implicated via orthology, IEA based on PRF1 (Hsa)
- prf1.2 (perforin 1.2): implicated via orthology, IEA based on PRF1 (Hsa)
- icam3 (intercellular adhesion molecule 3): marker via orthology, IEA based on ICAM1 (Hsa)
- ephx1 (epoxide hydrolase 1, microsomal (xenobiotic)): implicated via orthology, IEA based on EPHX1 (Hsa)
- rad54l (RAD54 like): implicated via orthology, IEA based on RAD54L (Hsa)
- rad54b (RAD54 homolog B): implicated via orthology, IEA based on RAD54B (Hsa)
- prf1.1 (perforin 1.1): implicated via orthology, IEA based on PRF1 (Hsa)
- prf1.5 (perforin 1.5): implicated via orthology, IEA based on PRF1 (Hsa)
- bcl10 (BCL10 immune signaling adaptor): implicated via orthology, IEA based on BCL10 (Hsa)
- hdac9b (histone deacetylase 9b): implicated via orthology, IEA based on HDAC9 (Hsa)
- cd79b (CD79b molecule, immunoglobulin-associated beta): implicated via orthology, IEA based on CD79B (Hsa)
- hdac9a (histone deacetylase 9a): implicated via orthology, IEA based on HDAC9 (Hsa)
- prf1.9 (perforin 1.9): implicated via orthology, IEA based on PRF1 (Hsa)
- atr (ATR checkpoint kinase): implicated via orthology, IEA based on MEC1 (Sce)
- gpx1b (glutathione peroxidase 1b): implicated via orthology, IEA based on GPX1 (Hsa)

Further genes annotated to more specific terms (239):
abcb4, abcg2a, abcg2d, abl1, ace, aicda, apoea, apoeb, atp6v1b2a, atp6v1b2b, b2m, bcl11aa, bcl11ab, bcl2a, bcl2b, bcl2l10, bcl6aa, bcl6ab, birc2, brd2a, brd2b, btk, calr, calr3a, card11,
cbl, cbx7a, cbx7b, ccdc50a, ccdc50b, ccl20a.3, ccl20a.4, ccl20b, ccl20l, ccn1, ccnd2a, ccnd2b, ccnd3, ccr6a, ccr6b, cd40lg, cd68, cd86, cdkn1a, cdkn2, cfhl2, cfhl5, clu, cntn2, cxcr4a,
cxcr4b, cyp1a, cyp2y3, cyp3a65, cyp3c1, cyp3c3, cyp3c4, dicer1, dis3, dkc1, dnmt3aa, dnmt3ab, dnmt3ba, dnmt3bb.1, dnmt3bb.2, dnmt3bb.3, dot1l, dre-mir-21-1, dre-mir-21-2, dsg2.1, dsg2l, eng, ercc1, ercc2, ezh2,
f13a1a.1, f13a1b, f3a, f3b, fas, faslg, fgfr1a, fgfr1b, fgg, flt3, foxp3a, foxp3b, fto, gnas, gpx3, gstm.1, gstm.2, gstp1.1, gstp1.2, gstt1a, gstt1b, havcr2, hif1aa, hif1ab, hk1,
hlk, hmga1a, hmga1b, ier3, ifng1, ifng1r, ikzf1, il10, il1b, il1fma, il21r.1, il21r.2, il4, il4r.1, il6, im:7151449, irf4a, irf4b, irf4l, irf8, jak1, jak3, junba, junbb, kdm2bb,
kdsr, kras, lgals2a, lig4, lxn, lyl1, mafa, mafb, met, mhc1uba, mhc1uma, mhc1zba, mhc1zca, mhc1zda, mhc1zea, mhc1zfa, mhc1zja, mhc2d8.45b1, mhc2daa, mhc2dab, mhc2dbb, mhc2dcb, mhc2dga, mhc2dgb, mki67,
ms4a17a.11, mthfr, mtr, myb, myca, mycb, myd88, nbn, nfatc2a, nfkbiaa, nfkbiab, nono, notch1a, notch1b, notch2, nox1, nqo1, nras, nup98, otg, pdgfra, pecam1a, pecam1b, phf6, polr1g,
prdm1a, prdm1b, prdm1c, ranbp2, rbp1.1, rbp1.2, rc3h1a, rc3h1b, robo1, rpl10, rpl11, rpl5a, rpl5b, rragca, setd2, si:busm1-194e12.8, si:ch211-114c12.5, si:ch211-226m16.2, si:ch211-241b2.5, si:ch73-54f23.4, si:dkey-219e21.2, si:dkey-24p1.1, si:dkey-27j5.8, si:zfos-411a11.2, smurf2,
sod2, sparc, spp1, srk, stat3, stat4, stat5a, stat5b, tal2, tert, tfpia, tfr1a, tfr1b, tgfb1a, tgfb1b, thbd, tlx1, tnfa, tnfb, tnfrsfa, tnfsf13, tp53, tyms, vegfaa, vegfab,
vma21, xdh, xrcc1, xrcc3, xrcc4, xrcc5, zeb2a, zeb2b, zgc:123107, zgc:171470, zgc:194990, zgc:56622, zmp:0000001138, zmp:0000001289

Disease: non-Hodgkin lymphoma
A lymphoma that is characterized as any kind of lymphoma except Hodgkin's lymphoma.
Identifier: DOID:0060060
Synonyms: diffuse lymphoma; diffuse lymphomas; diffuse mixed cell lymphoma; diffuse mixed-cell lymphomas; diffuse mixed small and large cell lymphoma; Diffuse Small Cleaved Cell Lymphoma
Parent terms: is a lymphoma
Child terms with annotated genes: T-cell non-Hodgkin lymphoma (78); B-cell lymphoma (199)
